# Recurrent sepsis

Organism: Homo sapiens
Source: Human Phenotype Ontology gene annotations

Repeated bouts of sepsis, defined as life-threatening organ dysfunction caused by a dysregulated host response to infection.

Genes with this phenotype in their diseases (3):
- COPZ1 (coat protein complex I subunit zeta 1): severe congenital neutropenia 12 (OMIM:621439, 1/1)
- SPINK5 (serine peptidase inhibitor Kazal type 5): Netherton syndrome (OMIM:256500, 1/1)
- IKBKG (inhibitor of nuclear factor kappa B kinase regulatory subunit gamma): ectodermal dysplasia and immunodeficiency 1 (OMIM:300291, 1/1)

Identifier: HP:0025067
Parent terms: is a Sepsis
